# negative regulation of renal albumin absorption

Organism: Macaca mulatta
Source: Gene Ontology annotations
Aspect: biological process
Evidence codes: ISS sequence or structural similarity

Any process that stops, prevents or reduces the frequency, rate or extent of renal albumin absorption.

Genes annotated directly (1):
- GAS6 (growth arrest specific 6): involved in, ISS

Identifier: GO:2000533
Parent terms: is a negative regulation of multicellular organismal process; is a regulation of renal albumin absorption
Regulates: negatively regulates renal albumin absorption
